thyroid hormone catabolic process (GO:0042404)
Mus musculus, miEAA, GO Annotations indirect mature

microRNAs (4):
- mmu-miR-17-5p
- mmu-miR-214-3p
- mmu-miR-297a-5p
- mmu-miR-30e-5p
